# perinuclear region of cytoplasm

Organism: Dictyostelium discoideum
Source: Gene Ontology annotations
Aspect: cellular component
Evidence codes: IBA biological aspect of ancestor; IDA direct assay; IEA electronic annotation

Cytoplasm situated near, or occurring around, the nucleus.

Genes annotated directly (12):
- amtC (ammonium transporter): located in, IDA PMID:19108721
- nxnB (annexin I): located in, IDA PMID:16762449
- DDB_G0274695 (Cdc15/Fes/CIP4 domain-containing protein): located in, IDA (existence overlaps asexual reproduction) PMID:19409937
- copB (adaptin N-terminal domain-containing protein): located in, IDA PMID:10887966
- rac1A (Rho GTPase): located in, IDA PMID:22302991
- osbA (oxysterol binding family protein, member 1): located in, IDA PMID:12220630
- empC (hypothetical protein): located in, IDA PMID:21134080
- kif7 (kinesin family member 7): located in, IDA PMID:9693369
- cln5 (hypothetical protein): is active in, IDA (part of asexual reproduction) PMID:29128403
- DDB_G0271676 (Cdc15/Fes/CIP4 domain-containing protein): located in, IDA (existence overlaps asexual reproduction) PMID:19409937
- vwkA (Alpha kinase family protein): located in, IDA PMID:15728726; IEA
- arfA (ADP-ribosylation factor): located in, IDA PMID:23264736

Genes annotated directly: is active in, IBA (6):
- DDB_G0285563 (hypothetical protein)
- DDB_G0289807 (hypothetical protein)
- DDB_G0289853 (hypothetical protein)
- DDB_G0289857 (hypothetical protein)
- grp94 (heat shock protein Hsp90 family protein)
- hspD (heat shock protein Hsp90 family protein)

Genes annotated directly: located in, IEA (9):
- DDB_G0291568 (heat shock protein DnaJ family protein)
- exoc6 (exocyst complex subunit 6)
- exoc3 (exocyst complex subunit 3)
- xpo1 (chromosome region maintenance protein 1)
- DDB_G0269722 (hypothetical protein)
- grlA (G-protein-coupled receptor family 3 protein 1)
- DDB_G0285489 (hypothetical protein)
- trappc2 (trafficking protein particle complex subunit 2)
- exoc8 (exocyst complex subunit 8)

Further genes annotated to more specific terms (2):
- dgat2 (diacylglycerol O-acyltransferase 2)
- dynE (dynactin 25 kDa subunit)

Identifier: GO:0048471
Parent terms: is a cellular anatomical structure; part of cytoplasm
Child terms with annotated genes: perinuclear endoplasmic reticulum (2)
